GO term: 3',5'-cyclic-GMP phosphodiesterase activity
Species: Candida tropicalis MYA-3404
Database: Gene Ontology annotations
Description: Catalysis of the reaction: 3',5'-cyclic GMP + H2O = GMP + H+.
Identifier: GO:0047555
Synonyms: 3',5' cyclic-GMP phosphodiesterase activity; cGMP phosphodiesterase activity; cGMP-specific phosphodiesterase activity; cyclic GMP phosphodiesterase activity; guanosine cyclic 3',5'-phosphate phosphodiesterase activity
Parent terms: is a 3',5'-cyclic-nucleotide phosphodiesterase activity
Aspect: molecular function
Evidence codes: IEA electronic annotation

Genes annotated directly (1):
- PDE1 (3',5'-cyclic-nucleotide phosphodiesterase PDE1): enables, IEA
